Relations of Homo sapiens KAT14 in curated interaction databases, through Pathway Commons

KAT14 interacts with ACTB (BioGRID) [PMID 35271311]; ACTBL2 (BioGRID) [PMID 33961781]; ACTC1 (BioGRID) [PMID 30890647]; ACTG1 (BioGRID) [PMID 35271311]; ASH2L (BioGRID) [PMID 24981860]; ATN1 (BioGRID) [PMID 24981860]; CARD8 (IntAct/BioGRID) [PMID 26186194, 28514442, 33961781]; CBY2 (IntAct/BioGRID) [PMID 28514442, 33961781]; CCT8L2 (BioGRID) [PMID 33961781]; CDC16 (IntAct/BioGRID) [PMID 28514442, 33961781]; CDH19 (BioGRID) [PMID 28514442, 33961781]; CDH23 (BioGRID) [PMID 33961781]; CDK8 (IntAct/BioGRID) [PMID 29568061]; CEP162 (IntAct/BioGRID) [PMID 26638075]; CEP70 (IntAct/BioGRID) [PMID 32296183]; CORO6 (IntAct/BioGRID) [PMID 28514442, 33961781]; CRYBG2 (BioGRID) [PMID 33961781]; CSRP2 (BioGRID/HPRD) [PMID 10924333]; CUL4A (IntAct/BioGRID) [PMID 21145461]; CXXC1 (BioGRID) [PMID 24981860]; DDX39A (BioGRID) [PMID 32393512]; DHX16 (BioGRID) [PMID 33961781]; DPPA4 (IntAct/BioGRID) [PMID 32296183]; DR1 (BioGRID) [PMID 33961781]; E2F1 (IntAct/BioGRID) [PMID 35140242].
KAT14 interacts with EDC4 (BioGRID) [PMID 24981860]; FHL2 (BioGRID) [PMID 33961781]; GADD45A (BioGRID) [PMID 33961781]; H2BC21 (BioGRID) [PMID 35271311]; H3C1 (BioGRID) [PMID 19103755]; H3C10 (BioGRID) [PMID 19103755]; H3C11 (BioGRID) [PMID 19103755]; H3C12 (BioGRID) [PMID 19103755]; H3C2 (BioGRID) [PMID 19103755]; H3C3 (BioGRID) [PMID 19103755]; H3C4 (BioGRID) [PMID 19103755]; H3C6 (BioGRID) [PMID 19103755]; H3C7 (BioGRID) [PMID 19103755]; H3C8 (BioGRID) [PMID 19103755]; H4C1 (BioGRID) [PMID 19103755, 30804502, 30890647]; H4C11 (BioGRID) [PMID 19103755, 30804502, 30890647]; H4C12 (BioGRID) [PMID 19103755, 30804502, 30890647]; H4C13 (BioGRID) [PMID 19103755, 30804502, 30890647]; H4C14 (BioGRID) [PMID 19103755, 30804502, 30890647]; H4C15 (BioGRID) [PMID 19103755, 30804502, 30890647]; H4C16 (BioGRID) [PMID 19103755, 30804502, 30890647]; H4C2 (BioGRID) [PMID 19103755, 30804502, 30890647]; H4C3 (BioGRID) [PMID 19103755, 30804502, 30890647]; H4C4 (BioGRID) [PMID 19103755, 30804502, 30890647]; H4C5 (BioGRID) [PMID 19103755, 30804502, 30890647].
KAT14 interacts with H4C6 (BioGRID) [PMID 19103755, 30804502, 30890647]; H4C8 (BioGRID) [PMID 19103755, 30804502, 30890647]; H4C9 (BioGRID) [PMID 19103755, 30804502, 30890647]; HCFC1 (BioGRID) [PMID 24981860]; HCFC2 (BioGRID) [PMID 24981860]; HDAC1 (BioGRID) [PMID 34709266]; HNF4A (IntAct/BioGRID) [PMID 35140242]; HSD17B14 (BioGRID) [PMID 33961781]; HSPB2 (BioGRID) [PMID 33961781]; IKZF5 (IntAct/BioGRID) [PMID 28514442, 33961781]; KANSL1 (BioGRID) [PMID 24981860]; KANSL2 (BioGRID) [PMID 24981860]; KANSL3 (BioGRID) [PMID 24981860]; KAT2A (IntAct/BioGRID) [PMID 18838386, 20562830, 24981860, 31753913, 33961781]; KAT2B (BioGRID) [PMID 24981860, 33961781]; KAT8 (BioGRID) [PMID 24981860]; KDM1A (BioGRID) [PMID 34709266]; KDM6A (BioGRID) [PMID 24981860]; KLF12 (IntAct/BioGRID) [PMID 35140242]; KLF3 (IntAct/BioGRID) [PMID 35140242]; KMT2A (BioGRID) [PMID 24981860]; KMT2B (BioGRID) [PMID 24981860]; KRT38 (BioGRID) [PMID 33961781]; LMO2 (IntAct/BioGRID) [PMID 28514442, 33961781]; MAD2L1 (BioGRID) [PMID 33961781].
KAT14 interacts with MAGEA10 (IntAct/BioGRID) [PMID 26186194, 28514442, 33961781]; MBIP (IntAct/BioGRID/HPRD) [PMID 16189514, 19060904, 24981860, 25416956, 26186194, 28514442 and 2 more]; MCRS1 (BioGRID) [PMID 24981860]; MYC (IntAct/BioGRID) [PMID 35140242]; MYF6 (IntAct/BioGRID) [PMID 28514442, 33961781]; NFIX (IntAct/BioGRID) [PMID 35140242]; PCBD1 (BioGRID) [PMID 33961781]; PHF20 (BioGRID) [PMID 24981860]; PHF20L1 (BioGRID) [PMID 24981860]; PHF21A (BioGRID) [PMID 34709266]; PIAS4 (BioGRID) [PMID 33961781]; POLE4 (BioGRID) [PMID 33961781]; PPARG (IntAct/BioGRID) [PMID 35140242]; PRPS2 (BioGRID) [PMID 33961781]; PSMC3 (IntAct/BioGRID) [PMID 26186194, 28514442, 33961781]; PSME1 (BioGRID) [PMID 33961781]; PSME3 (IntAct/BioGRID) [PMID 26186194, 28514442, 33961781]; RBBP5 (BioGRID) [PMID 24981860]; RCOR1 (BioGRID) [PMID 34709266]; RERE (BioGRID) [PMID 24981860]; RFPL4B (IntAct/BioGRID) [PMID 26186194, 28514442, 33961781]; RNF4 (BioGRID) [PMID 33961781]; RUVBL2 (BioGRID) [PMID 35271311]; SERTAD1 (IntAct) [PMID 32296183]; SETD1A (BioGRID) [PMID 24981860].
KAT14 interacts with SETD1B (BioGRID) [PMID 24981860]; SGF29 (IntAct/BioGRID) [PMID 20562830, 20850016, 24981860, 26186194, 28514442, 33961781]; SLX4 (BioGRID) [PMID 37071664]; SUPT20H (BioGRID) [PMID 24981860]; SUPT3H (BioGRID) [PMID 24981860]; SUPT7L (BioGRID) [PMID 24981860]; TADA1 (BioGRID) [PMID 24981860]; TADA2A (BioGRID) [PMID 24981860, 33961781]; TADA2B (BioGRID) [PMID 24981860]; TADA3 (IntAct/BioGRID) [PMID 24981860, 26186194, 28514442, 33961781]; TAF5L (BioGRID) [PMID 24981860]; TAF6L (BioGRID) [PMID 24981860]; TAF9 (BioGRID) [PMID 24981860]; TAF9B (BioGRID) [PMID 24981860]; THRSP (BioGRID) [PMID 33961781]; TIPARP (BioGRID) [PMID 35439318]; TMOD3 (IntAct/BioGRID) [PMID 28514442, 33961781]; TMOD4 (IntAct/BioGRID) [PMID 28514442, 33961781]; TP53INP1 (IntAct/BioGRID) [PMID 28514442]; TRIM27 (IntAct/BioGRID) [PMID 25416956, 32296183]; TRIM54 (IntAct/BioGRID) [PMID 32296183]; TRRAP (BioGRID) [PMID 24981860]; WDR37 (BioGRID) [PMID 24981860]; WDR5 (IntAct/BioGRID) [PMID 21531708, 24981860, 26186194, 27705803, 28514442, 33961781]; YEATS2 (BioGRID) [PMID 18838386, 24981860, 33961781].
KAT14 interacts with YY1 (IntAct/BioGRID) [PMID 35140242]; ZFY (IntAct/BioGRID) [PMID 32296183]; ZMYM2 (BioGRID) [PMID 32891193]; ZNF608 (BioGRID) [PMID 24981860]; ZZZ3 (IntAct/BioGRID) [PMID 20562830, 24981860, 33961781].
KAT14 is in a complex with DR1 (IntAct/CORUM) [PMID 14681455, 18838386, 19103755, 19936620, 20562830, 22055187 and 1 more]; KAT2A (IntAct/CORUM) [PMID 14681455, 18838386, 19103755, 19936620, 20562830, 22055187 and 1 more]; KAT2B (IntAct) [PMID 14681455, 18838386, 19103755, 19936620, 20562830, 22055187 and 1 more]; MAP3K7 (CORUM) [PMID 18838386]; MBIP (IntAct/CORUM) [PMID 14681455, 18838386, 19103755, 19936620, 20562830, 22055187 and 1 more]; POLE3 (CORUM) [PMID 18838386]; POLE4 (CORUM) [PMID 18838386]; SGF29 (IntAct/CORUM) [PMID 14681455, 18838386, 19103755, 19936620, 20562830, 22055187 and 1 more]; TADA2A (IntAct/CORUM) [PMID 14681455, 18838386, 19103755, 19936620, 20562830, 22055187 and 1 more]; TADA3 (IntAct/CORUM) [PMID 14681455, 18838386, 19103755, 19936620, 20562830, 22055187 and 1 more]; UBAP2L (CORUM) [PMID 18838386]; WDR5 (IntAct/CORUM) [PMID 14681455, 18838386, 19103755, 19936620, 20562830, 22055187 and 1 more]; YEATS2 (IntAct/CORUM) [PMID 14681455, 18838386, 19103755, 19936620, 20562830, 22055187 and 1 more]; ZZZ3 (IntAct/CORUM) [PMID 14681455, 18838386, 19103755, 19936620, 20562830, 22055187 and 1 more].